Organism: Xenopus laevis
Source: Alliance of Genome Resources disease annotations
Evidence codes: IEA electronic annotation

Associated genes (2):
- trim71.L (tripartite motif containing 71, E3 ubiquitin protein ligase L homeolog): implicated via orthology, IEA based on TRIM71 (Hsa)
- trim71.S (tripartite motif containing 71, E3 ubiquitin protein ligase S homeolog): implicated via orthology, IEA based on TRIM71 (Hsa)

Disease: congenital hydrocephalus 4
A congenital hydrocephalus that has material basis in heterozygous mutation in the TRIM71 gene on chromosome 3p22.
Identifier: DOID:0070685
Synonyms: Congenital Communicating Hydrocephalus 1; HYC4; HYDCC1; TRIM71-RELATED CONDITION
Parent terms: is a autosomal dominant disease; is a congenital hydrocephalus; is a communicating hydrocephalus
